Organism: Homo sapiens
Source: Harmonizome dataset COSMIC Cell Line Gene CNV Profiles
Set type: cell line
Association: gene-cell line associations by copy number variation of gene across cell lines
Measurement: copy number variation by microarray

High copy number (9):
- MYCN (MYCN proto-oncogene, bHLH transcription factor)
- MYCNOS (MYCN opposite strand)
- NSFP1 (N-ethylmaleimide-sensitive factor pseudogene 1)
- LRRC37A2 (leucine rich repeat containing 37 member A2)
- LRRC37A (leucine rich repeat containing 37A)
- NSF (N-ethylmaleimide sensitive factor, vesicle fusing ATPase)
- ARL17A (ARF like GTPase 17A)
- CYRIA (CYFIP related Rac1 interactor A)
- SNORA40 (small nucleolar RNA, H/ACA box 40)

Low copy number (8):
RHD, DCC, LSAMP, LRP1B, PRKN, LINC00221, RBFOX1, CES1P1

Gene set: KELLY
